Organism: Macaca mulatta
Source: Gene Ontology annotations
Aspect: biological process
Evidence codes: IBA biological aspect of ancestor; IEA electronic annotation

Genes annotated directly (2):
- LCN2 (lipocalin 2): involved in, IEA
- SLC22A17 (solute carrier family 22 member 17): involved in, IBA

GO term: siderophore transport
The directed movement of siderophores, low molecular weight Fe(III)-chelating substances, into, out of or within a cell, or between cells, by means of some agent such as a transporter or pore.
Identifier: GO:0015891
Synonyms: iron-siderophore transport; siderophore-iron transport
Parent terms: is a iron coordination entity transport
